Organism: Homo sapiens
Source: Enrichr library Rummagene transcription factors
Set type: gene sets mined from supplementary tables of open-access papers
Resource: https://rummagene.com/

Genes (153):
LDLRAD3, ADAT1, TUBGCP3, WWC1, RAB20, CAMK4, DHX36, ANTXR1, SLC44A1, PLCH1, DAB1, TNFRSF21, SEL1L3, ACSM5, RELL1, ARHGEF12, DHRS3, DOT1L, CERCAM, CDK16, CYP46A1, KIFC1, SLC29A1, ANXA4, VCAN,
HTR2A, FAM81B, GBF1, ARHGAP12, ALDH1A2, SKP2, MCC, CAVIN3, COL11A2, SLC20A1, PRPF39, CCP110, MFSD6, CPXM2, VPS13D, SAR1A, SH3RF3, DLG1, STXBP4, KCNN2, YTHDF2, HIBADH, TBC1D22A, PHAX, PLCB4,
PRDM16, NOL11, FCHO2, RBP2, EPB41L3, LIFR, TMEM9B, CDC23, GAS7, CAVIN4, HES7, COX7C, OLIG1, DYSF, CDH11, RAI14, SRRM1, PRIM2, NRIP3, CNTN5, TRPA1, ADAMTS1, ALB, ZNF606, JAKMIP2,
CNTNAP5, FANCM, EFEMP2, PDZD8, SBNO2, ARL14EPL, DIAPH1, MOSPD1, SLC12A4, TIMM10, ARHGEF7, SPATA17, KLHL28, PSMB9, NOX4, FAM193A, PRKCG, HAO1, CHST7, GRIN2A, E2F3, SLC27A6, RIN3, GRM5, VSTM2A,
CDHR2, BTBD2, KCNQ1, BTG4, KLF7, DPYSL3, AMPH, DPP3, AIDA, TBC1D19, MMEL1, RRM1, CCDC87, NRBF2, EMB, CDH13, GCLC, UHRF1, PIK3R5, ETF1, PPP6R3, IGSF3, REXO2, HBB, PPT2,
PAMR1, NAGA, ACTR5, KHDRBS2, HBD, INVS, TAF1A, JAK3, MAN2A1, LHFPL3, PLPPR1, NFIC, MCM3, ADAMTS2, RNF4, TMPRSS9, KLHL20, ACSL5, TAX1BP3, PRR16, CDH8, CTNNA3, DNAH7, MAB21L3, UBXN10,
TEAD1, APBB2, NFAM1

Set: PMC7898758-40168 2020 994 MOESM4 ESM.xls-PRDM15 Target genes-Gene PRDM15
Study: PMC7898758
